# decreased microtubule bundle formation

Organism: Schizosaccharomyces pombe
Source: PomBase single-locus phenotype annotations

A cellular process phenotype in which the occurrence of microtubule bundle formation, which normally results in a parallel arrangement of microtubules, is decreased.

Genes whose perturbation gives this phenotype (2):
- ase1 (antiparallel microtubule cross-linking factor Ase1): ase1delta (deletion, microscopy) PMID:21151990
- klp2 (kinesin-14 family minus-end directed microtubule motor Klp2): klp2delta (deletion, microscopy) PMID:21151990

Identifier: FYPO:0007150
Synonyms: decreased microtubule bundling; reduced microtubule bundle formation
Parent terms: is a abnormal microtubule bundle formation
